Organism: Canis lupus familiaris
Source: Gene Ontology annotations
Aspect: biological process
Evidence codes: IEA electronic annotation

Genes annotated directly (3):
- CHRD (chordin): involved in, IEA
- EDNRB (endothelin receptor type B): involved in, IEA
- FOXE1 (forkhead box E1): involved in, IEA

GO term: chordate pharynx development
The process whose specific outcome is the progression of cordate pharynx over time, from its formation to the mature structure.
Identifier: GO:0160093
Parent terms: is a pharynx development
